regulation of dendritic cell dendrite assembly
Homo sapiens, Gene Ontology annotations

Any process that modulates the frequency, rate or extent of dendritic cell dendrite assembly.

Identifier: GO:2000547
Parent terms: is a regulation of plasma membrane bounded cell projection assembly
Regulates: regulates dendritic cell dendrite assembly
Child terms with annotated genes: negative regulation of dendritic cell dendrite assembly (1); positive regulation of dendritic cell dendrite assembly (1)
Aspect: biological process
Evidence codes: ISS sequence or structural similarity

Genes annotated directly (1):
- CCR7 (C-C motif chemokine receptor 7): involved in, ISS

Further genes annotated to more specific terms (2):
- CCL19 (C-C motif chemokine ligand 19)
- CCL21 (C-C motif chemokine ligand 21)
